Organism: Homo sapiens
Source: Enrichr library PFOCR Pathways 2023
Set type: genes read from a pathway figure of a published paper
Resource: https://pfocr.wikipathways.org/

Genes (9):
- LDHA (lactate dehydrogenase A)
- PYCR2 (pyrroline-5-carboxylate reductase 2)
- PYCR1 (pyrroline-5-carboxylate reductase 1)
- ALDH18A1 (aldehyde dehydrogenase 18 family member A1)
- PRODH (proline dehydrogenase 1)
- GLUL (glutamate-ammonia ligase)
- ALDH4A1 (aldehyde dehydrogenase 4 family member A1)
- OAT (ornithine aminotransferase)
- GLS (glutaminase)

Gene list: PMC5432227 F6
Study: PMC5432227
